Organism: Saccharomyces cerevisiae
Source: YeastEnrichr library PPI Hubs BioGRID 2018
Set type: interaction partners of the named gene

Genes (182):
APC11, ARC40, ATG18, BRO1, BTRC, BUB3, CCR4, CDC34, CDC4, CDC48, CDC7, CIT2, CKS1, CLN2, CMR1, COP1, COX20, COX4, CRN1, Cstf1, CUE1, CUE2, CUE3, CUE5, CUZ1,
DCC, DCN1, DDI1, DHH1, DOA1, DOT1, DRE2, DSK2, DUF1, EDE1, ENT1, ENT2, EPS15, ERG1, ETP1, FBXW4, FBXW7, FBXW8, GCN5, GDH1, GGA1, GGA2, GGA3, GIS2, GPM1,
GRR1, GTS1, HRD1, HRT1, HRT3, HSE1, HSV2, HTB2, IRA2, IRC20, IRC22, KOG1, KSS1, LSB1, LSB5, MDV1, MET30, MET4, MEX67, MIC60, MMS2, MUS81, MVB12, MYO1, NAB2,
NEDD4, NUP84, OTU1, PAC1, PAFAH1B1, PDCD6IP, PDS1, PEX14, PEX5, PIB1, PIN3, Plaa, PMP1, PRE1, PRE9, PRP8, PTH2, RAD1, RAD18, RAD23, RAD23A, RAD30, RAD5, RAD6, RAD7,
RIM20, RLP7, RPL4B, RPN1, RPN10, RPN11, RPN3, RPT1, RPT5, RQC1, RQC2, RRI1, RRI2, RSP5, RVS167, SAM1, SAN1, SEC27, SEC28, SGF29, SGF73, SHO1, SHP1, SKP2, SLA1,
SLX5, SLX8, SNA3, SNF1, SSA2, SSB2, SSC1, SSM4, STAM, STAM2, STI1, STP22, SUC1, SUS1, SWA2, SWD1, TAF12, TAF5, TAF6, TAF9, TEC1, TKL1, TOM1, TUP1, UBA1,
UBC1, UBC13, UBC4, UBC7, UBE2D2, UBP12, UBP14, UBP15, UBP2, UBP5, UBP6, UBP8, UBQLN1, UBX2, UBX5, UFD2, UFD4, UFO1, URN1, USP2, USP5, VPS15, VPS27, VPS36, VPS9,
WDR5, Wdr61, WSB2, WSS1, WWM1, YDJ1, YUH1

Gene list: UBI4
